# TUBGCP5

Organism: Homo sapiens
Source: Harmonizome dataset NURSA Protein-Protein Interactions
Set type: interacting protein
Association: protein-protein associations by co-occurrence of proteins in complexes recovered using IP-MS
Measurement: protein complex by immuno-precipitation followed by mass spectrometry

tubulin, gamma complex associated protein 5.  (NCBI Entrez Gene Database, 114791)

Genes (8):
- NEDD1 (NEDD1 gamma-tubulin ring complex targeting factor)
- TUBGCP2 (tubulin gamma complex component 2)
- TUBGCP3 (tubulin gamma complex component 3)
- TUBG2 (tubulin gamma 2)
- TUBG1 (tubulin gamma 1)
- TUBGCP6 (tubulin gamma complex component 6)
- TUBGCP4 (tubulin gamma complex component 4)
- MZT2B (mitotic spindle organizing protein 2B)

Link: http://www.ncbi.nlm.nih.gov/gene/114791
